TRIB2 (Homo sapiens): relations recorded in MSigDB transcription factor motif sets

TRIB2 has its expression controlled by CUX1; EBF2; FOXJ2; LEF1; MAZ; MEF2A; PAX4; PBX1; PGR; REL; RELA; SOX9; SP1; STAT3; TCF3; XBP1; ZBTB14.